# migratory neural crest

Organism: Danio rerio
Source: ZFIN single-gene phenotypes, by affected structure or process
Aspect: zebrafish anatomy

Migratory neural crest population that develops from premigratory neural crest. This group of neural crest has undergone ectomesenchymal transition and delamination.

Genes whose perturbation gives this phenotype (6):
- chd7 (chromodomain helicase DNA binding protein 7): (mislocalised) TU + MO8-chd7 ZDB-PUB-160716-5
- cyp1b1 (cytochrome P450 family 1 subfamily B member 1): (increased amount) WT + MO3-cyp1b1 ZDB-PUB-170214-1
- prickle1a (prickle homolog 1a): (lobed) prickle1a<ch105/ch105> ZDB-PUB-190206-15; (mislocalised) prickle1a<ch105/ch105>; vu234Tg ZDB-PUB-190206-15; (patchy) prickle1a<ch105/ch105>; vu234Tg ZDB-PUB-190206-15; 6 more
- prickle1b (prickle homolog 1b): (mislocalized adaxially) prickle1b<fh122>; vu234Tg ZDB-PUB-190206-15; (mislocalised anteriorly) prickle1b<fh122>; vu234Tg ZDB-PUB-190206-15; (mislocalised dorsally) prickle1b<fh122>; vu234Tg ZDB-PUB-190206-15; 8 more
- rgs2 (regulator of G protein signaling 2): (increased distribution) TU + MO1-rgs2 ZDB-PUB-161217-11; (increased amount) TU + MO1-rgs2 ZDB-PUB-161217-11; (cell population proliferation increased occurrence) TU + MO1-rgs2 ZDB-PUB-161217-11
- vangl2 (VANGL planar cell polarity protein 2): (ovate) vu234Tg + MO1-vangl2 ZDB-PUB-190206-15

Further genes annotated to more specific terms (6):
- pcdh10a (protocadherin 10a)
- polr1b (RNA polymerase I subunit B)
- esf1 (ESF1 nucleolar pre-rRNA processing protein)
- cdx4 (caudal type homeobox 4)
- cep41 (centrosomal protein 41)
- gldc (glycine decarboxylase)

Identifier: ZFA:0007085
Parent terms: is a neural crest
Child terms with annotated genes: migratory neural crest cell (4); migratory cranial neural crest (5); migratory trunk neural crest (1)
